Organism: Homo sapiens
Source: ChEA3, ARCHS4 co-expression library
Content: the 300 genes whose expression follows the factor's most closely across public RNA-seq samples

Co-expressed genes (300):
AMD1P2, PRMT5P1, RNF10P1, ETF1P3, MTATP6P13, HSPD1P1, ANKRD60, MRPS33P3, NODAL, GAL, ANKRD18A, GOLGA8CP, COX6B1P6, GOLGA8F, SHC1P1, IFITM1, CDX4, L1TD1, OR4A6P, MRPL15P1, ANKRD20A9P, SULT6B1, ANKRD18CP, MTND3P1, OR7E111P,
OR6X1, POTEA, GOLGA8EP, TPTE, OR51H1, TSPY17P, POTEE, PHF7, NANOG, H1-6, NOTCH2P1, SEPHS1P1, CRIPTO, ABHD12B, PSMC4, POTEC, OR51L1, GET1P1, B3GNT7, SNAPC5P1, UBE2Q2P9, CCDC66, LRRC3B, H2AZ1, ART5,
KRT18P50, RPS4XP8, UBE2CP4, NR6A1, MIXL1, UCHL3, YBX2, TCEAL8, ANKRD26P1, MSGN1, OR11H13P, HMGB3, OR10Q2P, KRT18P16, NUDT15, TERF1, CRIPTO3, TSKS, MTND1P17, NTS, FGF13, RBPMS2, NAE1, POTEI, LRTM3,
SET, CABYR, DDX6P2, EIF4E, OR5BD1P, C1DP3, AKIRIN1P2, ANKRD36C, SDCBP2P1, MRS2, NKX1-2, CALHM5, MROH2B, PSMB5, MAD2L1, CCDC62, OR2AI1P, BEND3, ZFP42, BCL9P1, OR6C6, SALL4, ANKRD26P3, CXADRP3, PDHB,
HNRNPA3P3, TMEM202, CCDC144A, OR4A44P, FABP5, USP44, MRPL51P2, MSH2, C13orf42, ANKRD7, POLR3G, DCAF13, DPPA4, DCPH1, TPO, RPL12P8, ZIC3, IGHVII-33-1, PHC1, LARP7, HELLS, SNRPN, ADAD1, SSB, NBEAP1,
ADAMTS19, SINHCAF, SLC7A3, CLK2P1, CDC6, HMGB1, HLA-DPB2, DIAPH2, SLC25A5, HHLA1, BMPR1A, RPL39L, NLGN4X, IDH1, LDHB, POTEB2, AKAP4, TSACC, PFN4, NANOGP8, NPM1, SLC16A1, VRTN, SRP9, GLIPR1L1,
TUBA3E, PGBD5, PDSS1P2, PRM2, G3BP1, PPIAP28, HNRNPA1P26, CNMD, ANKRD20A1, PITX2, MTCYBP31, SHCBP1L, LIN28B, PRDX3, DDX18, NHP2, EEF1E1, TG, IGLV3-2, SKIL, MRPL39, SEMA6A, PAICS, RAN, NXF3,
RPL18A, PSMA2, MAGEB3, MIPEPP1, AZGP1P2, DEFB108C, GDF3, BAG4, NDUFAF2, LEMD1, RCHY1, PRM1, POTED, IYD, LYRM4, SDC4P, POTEF, GLRX3, UBQLN3, MMP26, HSPE1, MRPL42, NUDT10, MAGEB17, DKKL1P1,
CYP2S1, NAA15, IGHV3-33-2, HSPA14, FAM170B, ANKRD30B, ANKRD20A8P, RASL12, SNRPE, SLC10A4, NUDT11, WNK3, ANKRD18B, FGF4, KSR2, WDHD1, OR5P3, LINC01347, ZNF239, KNOP1, GMNN, OR11H12, HSPD1P9, POM121L4P, AASS,
ARMCX2, OR8G1, BEX3, KPNA5, CDC123, TMSB15B, FSHR, CST9L, SLC4A5, PRDM14, TIMCC, SALL2, FRAS1, CXADR, ABCC12, RPL6P7, PGK2, PSMA3, DPPA2, MFAP2, CCNC, CDKN3, ZIC2, ALMS1, SLC26A7,
CYCS, CRYGEP, TUBA3D, TEX13A, GPC4, PARPBP, UGP2, EXOSC5, ATP11C, MORF4L1, ANKRD20A5P, SPATA8, TFAP2C, KIF2B, CSE1L, GK2, TPD52L3, EPPIN-WFDC6, ANP32E, TOX3, UBE2N, SC5D, WDR87, RPL23AP94, ADAM30,
SNRPG, MRPL22, VASH2, ZWILCH, CABS1, TIMM13, WNT3, PSMD11, RPL23AP51, BCAT1, PLS3, SUMO1, PAK1IP1, PSMD9, NASP, SKA3, OR8B7P, GRID2, TMTC3, HMGB4, DNAJC5G, PRPF40A, POM121L9P, AK4, LRAT

Transcription factor: TBX22 (T-box transcription factor 22)
